Organism: Nakaseomyces glabratus CBS 138
Source: Gene Ontology annotations
Aspect: molecular function
Evidence codes: IMP mutant phenotype

Genes annotated directly (1):
- KRE5 (Kre5p): enables, IMP PMID:27548283

GO term: UDP-glucose:glycoprotein glucosyltransferase activity
Catalysis of the addition of UDP-glucose on to asparagine-linked (N-linked) oligosaccharides of the form Man7-9GlcNAc2 on incorrectly folded glycoproteins.
Identifier: GO:0003980
Synonyms: UGGT activity
Parent terms: is a UDP-glucosyltransferase activity
